Cell type: Endothelial cells, Prostate
Species: Homo sapiens
Database: singleCellBase
Papers: A Cellular Anatomy of the Normal Adult Human Prostate and Prostatic Urethra | Genomic analysis of benign prostatic hyperplasia implicates cellular re-landscaping in disease pathogenesis | Single-cell RNA-Seq analysis identifies a putative epithelial stem cell population in Human primary prostate cells in monolayer and organoid culture conditions | Identification of a distinct luminal subgroup diagnosing and stratifying early stage prostate cancer by tissue-based single-cell RNA sequencing | Single-cell analysis reveals transcriptomic remodellings in distinct cell types that contribute to Human prostate cancer progression
Tissue: Prostate

Markers, PMID 30566875 (1):
CD200

Markers, PMID 31094703 (1):
VWF

Markers, PMID 31317052 (3):
CD200, IFI27, IFI6

Markers, PMID 33032611 (1):
EGFL7

Markers, PMID 33420488 (3):
- VWF (von Willebrand factor)
- PECAM1 (platelet and endothelial cell adhesion molecule 1)
- ENG (endoglin)
